microRNA set: transmembrane transporter activity (GO:0022857)
Species: Homo sapiens
Database: miEAA, GO Annotations indirect mature

microRNAs (393):
hsa-miR-888-3p, hsa-miR-1224-3p, hsa-miR-3689b-3p, hsa-miR-6747-3p, hsa-miR-6866-5p, hsa-miR-216a-3p, hsa-miR-4513, hsa-miR-3124-3p, hsa-miR-4439, hsa-miR-1253, hsa-miR-4763-3p, hsa-miR-629-3p, hsa-miR-548c-3p, hsa-miR-1260a, hsa-miR-19a-3p, hsa-miR-24-3p, hsa-miR-6829-3p, hsa-miR-6132, hsa-miR-1227-3p, hsa-miR-3674, hsa-miR-6799-5p, hsa-miR-6851-5p, hsa-miR-921, hsa-miR-205-5p, hsa-miR-6749-3p,
hsa-miR-6791-3p, hsa-miR-525-5p, hsa-miR-4474-3p, hsa-miR-5087, hsa-miR-765, hsa-miR-2113, hsa-miR-1910-3p, hsa-miR-4768-3p, hsa-miR-664b-3p, hsa-miR-5011-5p, hsa-miR-1247-3p, hsa-miR-4784, hsa-miR-940, hsa-miR-6867-3p, hsa-miR-6788-5p, hsa-miR-27b-3p, hsa-miR-495-3p, hsa-miR-125a-5p, hsa-miR-6784-3p, hsa-miR-122-5p, hsa-miR-5010-3p, hsa-miR-149-3p, hsa-miR-3150b-3p, hsa-miR-3665, hsa-miR-6511a-5p,
hsa-miR-4659a-3p, hsa-miR-4746-3p, hsa-miR-4713-5p, hsa-miR-580-3p, hsa-miR-5690, hsa-miR-3612, hsa-miR-548ah-3p, hsa-miR-4714-3p, hsa-miR-6779-5p, hsa-miR-548u, hsa-miR-4447, hsa-miR-10b-5p, hsa-miR-4328, hsa-miR-6862-3p, hsa-miR-182-5p, hsa-miR-26b-5p, hsa-miR-369-3p, hsa-miR-331-3p, hsa-miR-4742-5p, hsa-miR-1277-5p, hsa-miR-3660, hsa-miR-561-3p, hsa-miR-298, hsa-miR-1323, hsa-miR-16-5p,
hsa-miR-4466, hsa-miR-640, hsa-miR-6890-3p, hsa-miR-449b-5p, hsa-miR-548aj-3p, hsa-miR-4643, hsa-miR-323a-3p, hsa-miR-18a-3p, hsa-miR-5197-5p, hsa-miR-6808-5p, hsa-miR-4695-3p, hsa-miR-5698, hsa-miR-92a-3p, hsa-miR-33b-5p, hsa-miR-374b-5p, hsa-miR-663b, hsa-miR-6727-3p, hsa-miR-3926, hsa-miR-6835-3p, hsa-miR-19b-3p, hsa-miR-3655, hsa-miR-203a-3p, hsa-miR-4428, hsa-miR-890, hsa-miR-320a-3p,
hsa-miR-1827, hsa-miR-1245a, hsa-miR-6883-5p, hsa-miR-3149, hsa-miR-6505-5p, hsa-miR-6793-3p, hsa-miR-548o-3p, hsa-miR-491-3p, hsa-miR-498-5p, hsa-miR-4255, hsa-miR-4728-5p, hsa-miR-190a-3p, hsa-miR-509-5p, hsa-miR-3156-3p, hsa-miR-4284, hsa-miR-8081, hsa-miR-4668-5p, hsa-miR-129-5p, hsa-miR-144-3p, hsa-miR-4722-3p, hsa-miR-449b-3p, hsa-miR-6758-5p, hsa-miR-7161-3p, hsa-miR-6814-5p, hsa-miR-1207-5p,
hsa-miR-8079, hsa-miR-657, hsa-miR-548ae-3p, hsa-miR-1306-5p, hsa-miR-501-5p, hsa-miR-7109-5p, hsa-miR-3682-5p, hsa-miR-4503, hsa-miR-7106-5p, hsa-miR-4306, hsa-miR-6832-5p, hsa-miR-4524b-3p, hsa-miR-3118, hsa-miR-450b-5p, hsa-miR-3606-5p, hsa-miR-193b-5p, hsa-miR-6790-5p, hsa-miR-4665-5p, hsa-miR-4701-5p, hsa-miR-1909-5p, hsa-miR-6740-3p, hsa-miR-675-5p, hsa-miR-215-5p, hsa-miR-301a-3p, hsa-miR-4327,
hsa-miR-7111-5p, hsa-miR-6794-3p, hsa-miR-485-5p, hsa-miR-223-3p, hsa-miR-4778-3p, hsa-miR-548am-3p, hsa-miR-520a-5p, hsa-miR-185-5p, hsa-miR-6764-5p, hsa-miR-4723-5p, hsa-miR-638, hsa-miR-27a-3p, hsa-miR-8087, hsa-miR-3156-5p, hsa-miR-33a-3p, hsa-miR-3170, hsa-miR-199a-5p, hsa-miR-3148, hsa-miR-500b-3p, hsa-miR-4722-5p, hsa-miR-1914-5p, hsa-miR-514a-3p, hsa-miR-873-5p, hsa-miR-4537, hsa-miR-217-5p,
hsa-miR-4649-3p, hsa-miR-6836-5p, hsa-miR-1238-5p, hsa-miR-1250-3p, hsa-miR-508-5p, hsa-miR-764, hsa-miR-4758-5p, hsa-miR-31-5p, hsa-miR-509-3-5p, hsa-miR-6736-3p, hsa-miR-34c-5p, hsa-miR-548at-5p, hsa-miR-4469, hsa-miR-6855-5p, hsa-miR-466, hsa-miR-5193, hsa-miR-4736, hsa-miR-335-5p, hsa-miR-3692-3p, hsa-miR-6867-5p, hsa-miR-7156-3p, hsa-miR-6722-3p, hsa-let-7b-5p, hsa-miR-4478, hsa-miR-548aq-3p,
hsa-miR-6840-3p, hsa-miR-26a-5p, hsa-miR-3136-5p, hsa-miR-3666, hsa-miR-4434, hsa-miR-6511a-3p, hsa-miR-6743-5p, hsa-miR-8062, hsa-miR-6796-3p, hsa-miR-4511, hsa-miR-4667-3p, hsa-miR-1909-3p, hsa-miR-3978, hsa-miR-3681-3p, hsa-miR-1184, hsa-miR-3689d, hsa-miR-4748, hsa-miR-6825-5p, hsa-miR-194-3p, hsa-miR-95-5p, hsa-miR-6792-5p, hsa-miR-3689a-3p, hsa-miR-615-3p, hsa-miR-33a-5p, hsa-miR-3162-3p,
hsa-miR-6499-3p, hsa-miR-128-3p, hsa-miR-6785-5p, hsa-miR-6864-3p, hsa-miR-4726-3p, hsa-miR-4644, hsa-miR-30c-1-3p, hsa-miR-6805-3p, hsa-miR-3622b-5p, hsa-miR-130b-3p, hsa-miR-1260b, hsa-miR-5195-5p, hsa-miR-6826-5p, hsa-miR-6827-3p, hsa-miR-579-3p, hsa-miR-7150, hsa-miR-4516, hsa-miR-665, hsa-miR-1244, hsa-miR-4789-3p, hsa-miR-6875-3p, hsa-miR-4645-5p, hsa-miR-484, hsa-miR-5703, hsa-miR-1976,
hsa-miR-3613-3p, hsa-miR-30c-2-3p, hsa-miR-193b-3p, hsa-miR-455-3p, hsa-miR-4688, hsa-miR-1915-3p, hsa-miR-3121-5p, hsa-miR-98-5p, hsa-miR-7161-5p, hsa-miR-4295, hsa-miR-130a-3p, hsa-miR-1229-3p, hsa-miR-188-3p, hsa-miR-548j-3p, hsa-miR-138-1-3p, hsa-miR-34a-5p, hsa-miR-1296-3p, hsa-miR-4673, hsa-miR-4418, hsa-miR-5192, hsa-miR-6516-5p, hsa-miR-887-5p, hsa-miR-6890-5p, hsa-miR-4481, hsa-miR-513a-5p,
hsa-miR-4693-3p, hsa-miR-10a-5p, hsa-miR-6856-5p, hsa-miR-1-3p, hsa-miR-155-5p, hsa-miR-527, hsa-miR-4435, hsa-miR-5691, hsa-miR-944, hsa-miR-3680-5p, hsa-miR-454-3p, hsa-miR-486-3p, hsa-miR-6504-3p, hsa-miR-1205, hsa-miR-6844, hsa-miR-4524a-3p, hsa-miR-6125, hsa-miR-142-3p, hsa-miR-4715-3p, hsa-miR-374a-5p, hsa-miR-1273h-5p, hsa-miR-539-5p, hsa-miR-9-3p, hsa-miR-6508-3p, hsa-miR-134-5p,
hsa-miR-548x-3p, hsa-miR-6836-3p, hsa-miR-6893-5p, hsa-miR-4662a-5p, hsa-miR-4251, hsa-miR-362-5p, hsa-miR-5696, hsa-miR-4472, hsa-miR-6895-5p, hsa-miR-3133, hsa-miR-7847-3p, hsa-miR-5006-3p, hsa-miR-7160-5p, hsa-miR-518a-5p, hsa-miR-4745-5p, hsa-miR-99a-3p, hsa-miR-4464, hsa-miR-4703-3p, hsa-miR-6511b-3p, hsa-miR-6884-5p, hsa-miR-3929, hsa-miR-6857-3p, hsa-miR-4640-5p, hsa-miR-96-5p, hsa-miR-625-5p,
hsa-miR-451a, hsa-miR-514b-3p, hsa-miR-330-3p, hsa-miR-4446-5p, hsa-miR-3672, hsa-miR-650, hsa-miR-1285-5p, hsa-miR-124-3p, hsa-miR-34b-3p, hsa-miR-6134, hsa-miR-6780a-5p, hsa-miR-4526, hsa-miR-6818-3p, hsa-miR-7844-5p, hsa-miR-4726-5p, hsa-miR-99b-3p, hsa-miR-6880-5p, hsa-miR-6124, hsa-miR-411-5p, hsa-miR-30b-3p, hsa-miR-4775, hsa-miR-3158-5p, hsa-miR-6855-3p, hsa-miR-6870-5p, hsa-miR-4735-5p,
hsa-miR-1264, hsa-miR-660-3p, hsa-miR-301b-3p, hsa-miR-192-5p, hsa-miR-5692b, hsa-miR-6750-3p, hsa-miR-4659b-3p, hsa-miR-153-5p, hsa-miR-210-3p, hsa-miR-1470, hsa-miR-7108-5p, hsa-miR-651-3p, hsa-miR-627-3p, hsa-miR-410-3p, hsa-miR-9-5p, hsa-miR-6778-3p, hsa-miR-3529-3p, hsa-miR-4658, hsa-miR-4525, hsa-miR-375-3p, hsa-miR-4307, hsa-miR-1304-3p, hsa-miR-197-3p, hsa-miR-3689c, hsa-miR-3180-5p,
hsa-miR-5692c, hsa-miR-4279, hsa-miR-340-3p, hsa-miR-208b-5p, hsa-miR-224-5p, hsa-miR-5692a, hsa-miR-449a, hsa-miR-500b-5p, hsa-miR-21-5p, hsa-miR-4755-5p, hsa-miR-6807-3p, hsa-miR-633, hsa-miR-5010-5p, hsa-miR-208a-5p, hsa-miR-590-3p, hsa-miR-186-5p, hsa-miR-1275, hsa-miR-183-5p
